Organism: Xenopus laevis
Source: Gene Ontology annotations
Aspect: molecular function
Evidence codes: IEA electronic annotation

Genes annotated directly (2):
- tbxa2r.L: enables, IEA
- tbxa2r.S: enables, IEA

GO term: thromboxane receptor activity
Combining with a thromboxane (TXA) to initiate a change in cell activity.
Identifier: GO:0004960
Synonyms: TXA receptor activity
Parent terms: is a prostanoid receptor activity
